# filamentous actin absent

Organism: Schizosaccharomyces pombe
Source: PomBase single-locus phenotype annotations

A physical cellular phenotype observed in the vegetative growth phase of the life cycle in which cells do not contain filamentous actin structures, such as cortical patches or dots, or rings.

Genes whose perturbation gives this phenotype (2):
- adf1 (cofilin): adf1+ (wild_type, Overexpression, microscopy) PMID:16467379; adf1+ (wild_type, Overexpression, microscopy) PMID:20517925
- cdc3 (profilin): cdc3delta (deletion, microscopy) PMID:8207058

Identifier: FYPO:0001011
Synonyms: actin filaments absent; F-actin absent; filamentous actin absent during vegetative growth
Parent terms: is a abnormal subcellular component during vegetative growth; is a altered level of macromolecular complex during vegetative growth
